# regulation of attachment of mitotic spindle microtubules to kinetochore

Organism: Sus scrofa
Source: Gene Ontology annotations
Aspect: biological process
Evidence codes: IEA electronic annotation

Any process that modulates the frequency, rate or extent of attachment of spindle microtubules to kinetochore involved in mitotic sister chromatid segregation.

Genes annotated directly (1):
- CDK1 (cyclin dependent kinase 1): involved in, IEA

Further genes annotated to more specific terms (4):
- BECN1 (beclin 1)
- KAT2B (lysine acetyltransferase 2B)
- KAT5 (lysine acetyltransferase 5)
- LOC102165761 (heterogeneous nuclear ribonucleoprotein U)

Identifier: GO:1902423
Synonyms: regulation of attachment of spindle microtubules to kinetochore involved in mitosis; regulation of attachment of spindle microtubules to kinetochore involved in mitotic sister chromatid segregation; regulation of attachment of spindle microtubules to mitotic chromosome; regulation of mitotic attachment of spindle microtubules to kinetochore
Parent terms: is a regulation of mitotic sister chromatid segregation; is a regulation of attachment of spindle microtubules to kinetochore; is a regulation of metaphase plate congression
Regulates: regulates attachment of mitotic spindle microtubules to kinetochore
Child terms with annotated genes: positive regulation of attachment of mitotic spindle microtubules to kinetochore (4)
